Curated Gene Ontology annotations of one organism
Evidence codes: EXP inferred from experiment; IDA direct assay; IPI physical interaction; ISS sequence or structural similarity

protein binding (molecular function, GO:0005515)
- xopQ (Inosine/uridine-preferring nucleoside hydrolase domain-containing protein): enables, IPI with UniProtKB:A0A290U7C4 PMID:33273074

protein-exporting ATPase activity (molecular function, GO:0008564)
- sctN (Type 3 secretion system ATPase): enables, ISS

sequence-specific DNA binding (molecular function, GO:0043565)
- avrBs3 (Avirulence protein AvrBs3): enables, IDA PMID:17962565

symbiont-mediated perturbation of host programmed cell death (biological process, GO:0052040)
- avrBs3: involved in, IDA PMID:12366827

symbiont-mediated perturbation of host transcription (biological process, GO:0052026)
- avrBs3: involved in, IDA PMID:17962565

cytoplasm (cellular component, GO:0005737)
- sctN: located in, ISS

extracellular region (cellular component, GO:0005576)
- avrRxv (Serine/threonine-protein acetyltransferase AvrRxv): located in, EXP PMID:10430949
- avrBs3: located in, IDA PMID:12366827; located in, EXP PMID:11439138; located in, EXP PMID:8980236

host cell nucleus (cellular component, GO:0042025)
- avrBs3: located in, IDA PMID:12366827

Organism: Xanthomonas euvesicatoria
